Organism: Homo sapiens
Source: miEAA, miRWalk GO mature

microRNAs (182):
hsa-let-7a-5p, hsa-let-7b-5p, hsa-let-7c-5p, hsa-let-7d-5p, hsa-let-7e-5p, hsa-let-7f-5p, hsa-let-7g-5p, hsa-miR-1-3p, hsa-miR-100-5p, hsa-miR-101-3p, hsa-miR-101-5p, hsa-miR-103a-3p, hsa-miR-106a-5p, hsa-miR-107, hsa-miR-10a-5p, hsa-miR-10b-5p, hsa-miR-122-5p, hsa-miR-1226-3p, hsa-miR-1229-3p, hsa-miR-124-3p, hsa-miR-125a-5p, hsa-miR-125b-5p, hsa-miR-126-3p, hsa-miR-1260b, hsa-miR-128-3p,
hsa-miR-1301-3p, hsa-miR-1303, hsa-miR-1307-3p, hsa-miR-130a-3p, hsa-miR-130b-3p, hsa-miR-132-3p, hsa-miR-133a-3p, hsa-miR-133b, hsa-miR-135a-5p, hsa-miR-138-5p, hsa-miR-139-5p, hsa-miR-140-5p, hsa-miR-141-3p, hsa-miR-143-3p, hsa-miR-144-3p, hsa-miR-145-5p, hsa-miR-146a-5p, hsa-miR-146b-5p, hsa-miR-148a-3p, hsa-miR-148b-3p, hsa-miR-149-3p, hsa-miR-149-5p, hsa-miR-150-5p, hsa-miR-152-3p, hsa-miR-155-3p,
hsa-miR-155-5p, hsa-miR-15a-5p, hsa-miR-15b-5p, hsa-miR-16-5p, hsa-miR-17-3p, hsa-miR-17-5p, hsa-miR-181a-5p, hsa-miR-181b-5p, hsa-miR-181c-5p, hsa-miR-181d-5p, hsa-miR-182-5p, hsa-miR-183-5p, hsa-miR-185-5p, hsa-miR-186-5p, hsa-miR-18a-3p, hsa-miR-18a-5p, hsa-miR-192-5p, hsa-miR-193a-3p, hsa-miR-193b-3p, hsa-miR-194-5p, hsa-miR-195-5p, hsa-miR-196a-5p, hsa-miR-196b-5p, hsa-miR-197-3p, hsa-miR-199a-3p,
hsa-miR-199a-5p, hsa-miR-199b-5p, hsa-miR-19a-3p, hsa-miR-19b-1-5p, hsa-miR-19b-3p, hsa-miR-200a-3p, hsa-miR-200b-3p, hsa-miR-200c-3p, hsa-miR-204-5p, hsa-miR-205-5p, hsa-miR-206, hsa-miR-20a-5p, hsa-miR-20b-5p, hsa-miR-21-5p, hsa-miR-210-3p, hsa-miR-214-3p, hsa-miR-215-5p, hsa-miR-216b-5p, hsa-miR-219a-5p, hsa-miR-22-3p, hsa-miR-221-3p, hsa-miR-222-3p, hsa-miR-223-3p, hsa-miR-224-5p, hsa-miR-23a-3p,
hsa-miR-23b-3p, hsa-miR-24-3p, hsa-miR-25-3p, hsa-miR-26a-2-3p, hsa-miR-26a-5p, hsa-miR-26b-5p, hsa-miR-27a-3p, hsa-miR-28-5p, hsa-miR-296-3p, hsa-miR-301a-3p, hsa-miR-301b-3p, hsa-miR-302a-3p, hsa-miR-302b-3p, hsa-miR-302c-3p, hsa-miR-302d-3p, hsa-miR-30a-5p, hsa-miR-31-5p, hsa-miR-3144-3p, hsa-miR-32-5p, hsa-miR-3200-3p, hsa-miR-320a-3p, hsa-miR-324-3p, hsa-miR-324-5p, hsa-miR-326, hsa-miR-328-3p,
hsa-miR-330-5p, hsa-miR-331-3p, hsa-miR-335-5p, hsa-miR-337-3p, hsa-miR-339-5p, hsa-miR-33a-5p, hsa-miR-340-5p, hsa-miR-34a-5p, hsa-miR-34b-3p, hsa-miR-34b-5p, hsa-miR-34c-5p, hsa-miR-361-5p, hsa-miR-365a-3p, hsa-miR-372-3p, hsa-miR-373-3p, hsa-miR-374a-5p, hsa-miR-375-3p, hsa-miR-376a-3p, hsa-miR-376c-3p, hsa-miR-377-3p, hsa-miR-383-5p, hsa-miR-421, hsa-miR-423-3p, hsa-miR-423-5p, hsa-miR-424-5p,
hsa-miR-449a, hsa-miR-449b-5p, hsa-miR-451a, hsa-miR-455-3p, hsa-miR-484, hsa-miR-497-5p, hsa-miR-500a-3p, hsa-miR-503-5p, hsa-miR-505-3p, hsa-miR-505-5p, hsa-miR-542-5p, hsa-miR-548d-3p, hsa-miR-559, hsa-miR-562, hsa-miR-615-3p, hsa-miR-652-3p, hsa-miR-7-5p, hsa-miR-744-5p, hsa-miR-760, hsa-miR-769-3p, hsa-miR-877-3p, hsa-miR-877-5p, hsa-miR-9-5p, hsa-miR-92a-3p, hsa-miR-92b-3p,
hsa-miR-93-3p, hsa-miR-93-5p, hsa-miR-941, hsa-miR-98-5p, hsa-miR-99a-5p, hsa-miR-99b-3p, hsa-miR-99b-5p

microRNA set: GO0046777 protein autophosphorylation
